Organism: Homo sapiens
Source: Harmonizome dataset GeneSigDB Published Gene Signatures
Set type: PubMedID
Association: gene-PubMedID associations by PubMedID of publication reporting gene signature
Measurement: association by data aggregation

Genes (22):
- ESYT1 (extended synaptotagmin 1)
- SMAP2 (small ArfGAP2)
- ASMTL (acetylserotonin O-methyltransferase like)
- NDFIP2 (Nedd4 family interacting protein 2)
- TPRA1 (transmembrane protein adipocyte associated 1)
- RPL24 (ribosomal protein L24)
- ANAPC2 (anaphase promoting complex subunit 2)
- NDUFS3 (NADH:ubiquinone oxidoreductase core subunit S3)
- NCKIPSD (NCK interacting protein with SH3 domain)
- EYA2 (EYA transcriptional coactivator and phosphatase 2)
- KRT9 (keratin 9)
- IRF2BP2 (interferon regulatory factor 2 binding protein 2)
- NXF1 (nuclear RNA export factor 1)
- ASB6 (ankyrin repeat and SOCS box containing 6)
- AUP1 (AUP1 lipid droplet regulating VLDL assembly factor)
- PSMC1 (proteasome 26S subunit, ATPase 1)
- DCTD (dCMP deaminase)
- PSMC5 (proteasome 26S subunit, ATPase 5)
- NOP2 (NOP2 nucleolar protein)
- COX14 (cytochrome c oxidase assembly factor COX14)
- ZW10 (zw10 kinetochore protein)
- BUB3 (BUB3 mitotic checkpoint protein)

Set: 12036940-Table4
Study: PMID:12036940
Link: http://genesigdb.org/genesigdb/signaturedetail.jsp?signatureId=12036940-Table4
